Organism: Macaca mulatta
Source: Gene Ontology annotations
Aspect: cellular component
Evidence codes: IBA biological aspect of ancestor; IEA electronic annotation; ISS sequence or structural similarity

Genes annotated directly (3):
- MYPN (myopalladin): located in, IEA | colocalizes with, IEA | is active in, IBA
- PLEC (plectin): is active in, IEA
- NEBL (nebulette): located in, IEA; ISS | is active in, IBA

Genes annotated directly: is active in, IBA (12):
ACTN4 CASQ1 CSRP2 NDST1 PDLIM2 PDLIM4 PDLIM5 PDLIM7 RYR1 RYR3 STUB1 SYNPO2L

Genes annotated directly: located in, IEA (59):
- IGFN1 (immunoglobulin like and fibronectin type III domain containing 1)
- LOC708538 (survival motor neuron protein pseudogene)
- SPTAN1 (spectrin alpha, non-erythrocytic 1)
- HSPB1 (heat shock protein family B (small) member 1)
- PPP2R5A (protein phosphatase 2 regulatory subunit B'alpha)
- KCNN3 (potassium calcium-activated channel subfamily N member 3)
- SCN1A (sodium voltage-gated channel alpha subunit 1)
- GLRX3 (glutaredoxin 3)
- JUP (junction plakoglobin)
- MYO18B (myosin XVIIIB)
- A0A5F8APL3
- MYL12B (myosin light chain 12B)
- KY (kyphoscoliosis peptidase)
- FKBP1B (FKBP prolyl isomerase 1B)
- TRIM63 (tripartite motif containing 63)
- NOS1 (nitric oxide synthase 1)
- GGPS1 (geranylgeranyl diphosphate synthase 1)
- TCAP (titin-cap)
- KCNN1 (potassium calcium-activated channel subfamily N member 1)
- UNC45B (unc-45 myosin chaperone B)
- BMP10 (bone morphogenetic protein 10)
- TRIM54 (tripartite motif containing 54)
- FHL3 (four and a half LIM domains 3)
- SCN5A (sodium voltage-gated channel alpha subunit 5)
- ATP2B4 (ATPase plasma membrane Ca2+ transporting 4)
- ASB2 (ankyrin repeat and SOCS box containing 2)
- FKBP1A (FKBP prolyl isomerase 1A)
- CFL2 (cofilin 2)
- PARVB (parvin beta)
- CRYAB (crystallin alpha B)
- LOC698743
- PPP3CB (protein phosphatase 3 catalytic subunit beta)
- XIRP2 (xin actin binding repeat containing 2)
- TTN (titin)
- DST (dystonin)
- SYNE2 (spectrin repeat containing nuclear envelope protein 2)
- CACNA1D (calcium voltage-gated channel subunit alpha1 D)
- AKAP4 (A-kinase anchoring protein 4)
- KRT19 (keratin 19)
- JPH1 (junctophilin 1)
- JPH2 (junctophilin 2)
- MYH6 (myosin heavy chain 6)
- SRI (sorcin)
- BAG3 (BAG cochaperone 3)
- PKD2L2 (polycystin 2 like 2, transient receptor potential cation channel)
- SCN3B (sodium voltage-gated channel beta subunit 3)
- DNAJB6 (DnaJ heat shock protein family (Hsp40) member B6)
- A0A5F8ATV9
- FBP2 (fructose-bisphosphatase 2)
- MYL9 (myosin light chain 9)
- HOMER1 (homer scaffold protein 1)
- FBXO32 (F-box protein 32)
- SMN1 (survival of motor neuron 1, telomeric)
- DNAJB4 (DnaJ heat shock protein family (Hsp40) member B4)
- PGM5 (phosphoglucomutase 5)
- FRG1 (FSHD region gene 1)
- CTNNB1 (catenin beta 1)
- PARVA (parvin alpha)
- KCNN2 (potassium calcium-activated channel subfamily N member 2)

Genes annotated directly: located in, IEA | is active in, IBA (10):
- PDLIM3 (PDZ and LIM domain 3)
- CSRP3 (cysteine and glycine rich protein 3)
- ACTN1 (actinin alpha 1)
- MYOZ2 (myozenin 2)
- ACTN3 (actinin alpha 3)
- DES (desmin)
- PALLD (palladin, cytoskeletal associated protein)
- NRAP (nebulin related anchoring protein)
- PPP1R12B (protein phosphatase 1 regulatory subunit 12B)
- ACTN2 (actinin alpha 2)

Genes annotated directly: is active in, IBA | located in, IEA (12):
CASQ2, MYOZ3, NEXN, C9H10orf71, PPP1R12A, LDB3, RYR2, ITGB1BP2, MYOZ1, SYNC, PDLIM1, SYNPO2

GO term: Z disc
Platelike region of a muscle sarcomere to which the plus ends of actin filaments are attached.
Identifier: GO:0030018
Synonyms: Z band; Z disk; Z line
Parent terms: is a cellular anatomical structure; part of I band
Child terms with annotated genes: titin-telethonin complex (1)
